# sexual reproduction

Organism: Rattus norvegicus
Source: Gene Ontology annotations
Aspect: biological process
Further genes annotated only to more specific terms: 1245
Evidence codes: ISS sequence or structural similarity

A type of reproduction that combines the genetic material of two gametes (such as a sperm or egg cell or fungal spores). The gametes have an haploid genome (with a single set of chromosomes, the product of a meiotic division) and combines with one another to produce a zygote (diploid).

Genes annotated directly (2):
- Lepr (leptin receptor): involved in, ISS
- Tnp1 (transition protein 1): involved in, ISS

Identifier: GO:0019953
Parent terms: is a reproductive process
Child terms with annotated genes: gamete generation (1022); mating (2); fertilization (237); meiotic cell cycle (251)
